Gene set: collagen metabolic process (GO:0032963)
Species: Drosophila melanogaster
Database: FlyEnrichr library GO Biological Process GeneRIF
Set type: genes linked to the term through PubMed papers that mention both

Genes (12):
- AdamTS-A (ADAM metallopeptidase with thrombospondin type 1 motif A)
- bnl (branchless)
- Col4a1 (Collagen type IV alpha 1)
- dally (division abnormally delayed)
- dlp (dally-like)
- dpp (decapentaplegic)
- LanB2 (Laminin B2)
- Mmp1 (Matrix metalloproteinase 1)
- Mp (Multiplexin)
- SPARC (Secreted protein, acidic, cysteine-rich)
- tld (tolloid)
- Ubx (Ultrabithorax)
